SUMO ligase activity (GO:0061665)
Homo sapiens, miEAA, GO Annotations indirect mature

microRNAs (522):
hsa-miR-195-5p, hsa-miR-875-5p, hsa-miR-4735-5p, hsa-miR-3913-3p, hsa-miR-548ak, hsa-miR-20a-5p, hsa-miR-551b-5p, hsa-miR-489-3p, hsa-miR-153-5p, hsa-miR-320b, hsa-miR-6513-5p, hsa-miR-6772-5p, hsa-miR-4262, hsa-miR-186-5p, hsa-miR-6778-3p, hsa-miR-6134, hsa-miR-548bb-5p, hsa-miR-590-3p, hsa-miR-943, hsa-miR-7974, hsa-miR-2114-5p, hsa-miR-106b-3p, hsa-miR-7977, hsa-miR-548o-5p, hsa-miR-101-3p,
hsa-miR-6892-3p, hsa-miR-185-3p, hsa-miR-375-3p, hsa-miR-7151-3p, hsa-miR-6499-5p, hsa-miR-296-3p, hsa-miR-3689c, hsa-miR-508-3p, hsa-miR-20a-3p, hsa-miR-324-5p, hsa-miR-628-3p, hsa-miR-376c-3p, hsa-miR-329-3p, hsa-miR-616-5p, hsa-miR-1285-5p, hsa-miR-1976, hsa-miR-6079, hsa-miR-4651, hsa-miR-6757-5p, hsa-miR-331-3p, hsa-miR-512-5p, hsa-miR-6791-3p, hsa-miR-519a-5p, hsa-miR-4790-3p, hsa-miR-548ae-5p,
hsa-miR-6848-3p, hsa-miR-3140-3p, hsa-miR-1234-3p, hsa-miR-500b-3p, hsa-miR-181a-5p, hsa-miR-3657, hsa-miR-6773-3p, hsa-miR-650, hsa-miR-29b-2-5p, hsa-miR-363-3p, hsa-miR-5697, hsa-miR-4448, hsa-miR-6815-3p, hsa-miR-373-5p, hsa-miR-30b-3p, hsa-miR-423-3p, hsa-miR-519d-3p, hsa-miR-510-5p, hsa-let-7b-5p, hsa-miR-603, hsa-miR-26b-5p, hsa-miR-134-3p, hsa-miR-503-5p, hsa-miR-495-3p, hsa-miR-96-5p,
hsa-miR-4311, hsa-miR-6846-3p, hsa-miR-6820-5p, hsa-miR-6854-5p, hsa-miR-6511a-5p, hsa-miR-548ar-3p, hsa-miR-1910-3p, hsa-miR-874-5p, hsa-miR-497-5p, hsa-miR-513c-3p, hsa-miR-4675, hsa-miR-5588-3p, hsa-miR-548ax, hsa-miR-4676-3p, hsa-let-7e-5p, hsa-miR-6795-3p, hsa-miR-183-3p, hsa-miR-93-5p, hsa-miR-1343-3p, hsa-miR-215-3p, hsa-miR-6856-5p, hsa-miR-325, hsa-miR-4775, hsa-miR-548a-3p, hsa-miR-302f,
hsa-miR-1224-3p, hsa-miR-3187-5p, hsa-miR-4639-3p, hsa-miR-6715b-3p, hsa-miR-371a-5p, hsa-miR-671-5p, hsa-miR-6788-5p, hsa-miR-6830-5p, hsa-miR-520g-3p, hsa-miR-1255b-2-3p, hsa-miR-4715-5p, hsa-miR-6794-3p, hsa-miR-642a-3p, hsa-miR-519c-5p, hsa-miR-5688, hsa-miR-216b-5p, hsa-miR-23a-5p, hsa-miR-548j-5p, hsa-miR-4318, hsa-miR-6832-5p, hsa-miR-6745, hsa-miR-6758-5p, hsa-miR-5189-5p, hsa-miR-3190-3p, hsa-miR-6877-3p,
hsa-miR-4768-3p, hsa-miR-411-5p, hsa-miR-4740-3p, hsa-miR-367-3p, hsa-miR-4327, hsa-miR-6500-3p, hsa-miR-24-3p, hsa-miR-3188, hsa-miR-324-3p, hsa-miR-302a-3p, hsa-miR-548am-5p, hsa-miR-6783-3p, hsa-miR-6778-5p, hsa-miR-520a-3p, hsa-miR-335-5p, hsa-miR-548ad-5p, hsa-miR-520b-3p, hsa-miR-588, hsa-miR-6747-3p, hsa-miR-4439, hsa-miR-1264, hsa-miR-608, hsa-miR-5011-5p, hsa-miR-181b-5p, hsa-miR-6887-3p,
hsa-miR-939-3p, hsa-miR-6752-3p, hsa-miR-6507-3p, hsa-miR-4474-3p, hsa-miR-605-3p, hsa-miR-4789-3p, hsa-miR-520d-3p, hsa-miR-1277-5p, hsa-miR-519b-5p, hsa-miR-609, hsa-miR-3664-3p, hsa-miR-552-5p, hsa-miR-6879-3p, hsa-miR-3614-5p, hsa-miR-196a-3p, hsa-miR-493-5p, hsa-miR-520c-5p, hsa-miR-150-5p, hsa-miR-6866-5p, hsa-miR-3138, hsa-miR-767-5p, hsa-miR-5690, hsa-miR-362-3p, hsa-miR-498-5p, hsa-miR-889-3p,
hsa-miR-526b-5p, hsa-miR-5582-3p, hsa-miR-4756-3p, hsa-miR-552-3p, hsa-miR-6742-3p, hsa-miR-877-5p, hsa-miR-7108-3p, hsa-miR-4284, hsa-miR-4455, hsa-miR-18a-5p, hsa-miR-5580-3p, hsa-miR-455-3p, hsa-miR-6816-3p, hsa-miR-532-3p, hsa-miR-4789-5p, hsa-miR-6843-3p, hsa-miR-4738-3p, hsa-miR-662, hsa-miR-6860, hsa-miR-548s, hsa-miR-497-3p, hsa-miR-5589-3p, hsa-miR-6780a-5p, hsa-miR-523-5p, hsa-miR-4648,
hsa-miR-4537, hsa-miR-508-5p, hsa-miR-7156-3p, hsa-miR-4741, hsa-miR-548f-3p, hsa-miR-4277, hsa-miR-522-5p, hsa-miR-1281, hsa-miR-4728-5p, hsa-miR-1200, hsa-miR-100-5p, hsa-miR-4452, hsa-miR-6499-3p, hsa-miR-1285-3p, hsa-miR-548k, hsa-miR-4433a-5p, hsa-miR-4632-3p, hsa-miR-3187-3p, hsa-miR-7107-5p, hsa-miR-3689d, hsa-miR-449c-5p, hsa-miR-940, hsa-miR-4524b-3p, hsa-miR-4713-5p, hsa-miR-548aq-5p,
hsa-miR-1183, hsa-miR-424-5p, hsa-miR-6798-5p, hsa-miR-6512-3p, hsa-miR-302c-3p, hsa-miR-590-5p, hsa-miR-4493, hsa-miR-6802-5p, hsa-miR-520h, hsa-miR-4524a-5p, hsa-miR-124-5p, hsa-miR-371b-5p, hsa-miR-30c-1-3p, hsa-miR-4654, hsa-miR-6739-5p, hsa-miR-660-3p, hsa-miR-6749-3p, hsa-miR-4423-3p, hsa-miR-6883-5p, hsa-miR-4699-3p, hsa-miR-383-3p, hsa-miR-6829-5p, hsa-miR-3074-5p, hsa-miR-4679, hsa-miR-20b-3p,
hsa-miR-6890-3p, hsa-miR-10a-5p, hsa-miR-4429, hsa-miR-136-5p, hsa-miR-526b-3p, hsa-miR-764, hsa-miR-4769-5p, hsa-miR-548ao-5p, hsa-miR-3913-5p, hsa-miR-6865-5p, hsa-miR-1278, hsa-miR-548i, hsa-miR-363-5p, hsa-miR-328-3p, hsa-miR-513a-3p, hsa-let-7g-5p, hsa-miR-3119, hsa-miR-3622b-3p, hsa-miR-887-5p, hsa-miR-6733-5p, hsa-miR-3124-3p, hsa-miR-1827, hsa-miR-7-2-3p, hsa-miR-4707-3p, hsa-miR-139-3p,
hsa-miR-548az-3p, hsa-miR-6799-5p, hsa-miR-3145-5p, hsa-miR-6808-5p, hsa-miR-770-5p, hsa-miR-3622a-3p, hsa-miR-539-5p, hsa-miR-6748-5p, hsa-miR-1233-5p, hsa-miR-320d, hsa-miR-548c-5p, hsa-miR-1297, hsa-miR-133a-3p, hsa-miR-20b-5p, hsa-miR-524-5p, hsa-miR-6838-5p, hsa-miR-663a, hsa-miR-3973, hsa-miR-5007-5p, hsa-miR-372-5p, hsa-miR-9-3p, hsa-miR-5699-5p, hsa-miR-548u, hsa-miR-6859-3p, hsa-miR-548ar-5p,
hsa-miR-6823-5p, hsa-miR-1184, hsa-miR-548ap-5p, hsa-miR-4504, hsa-miR-4524a-3p, hsa-miR-4695-5p, hsa-miR-203a-3p, hsa-miR-373-3p, hsa-miR-7702, hsa-miR-6720-5p, hsa-miR-23b-5p, hsa-miR-1307-3p, hsa-miR-6819-3p, hsa-miR-4777-5p, hsa-miR-302b-3p, hsa-miR-8485, hsa-miR-1249-5p, hsa-miR-199a-5p, hsa-miR-526a-5p, hsa-miR-129-5p, hsa-miR-302d-3p, hsa-miR-5003-5p, hsa-miR-1908-5p, hsa-miR-6829-3p, hsa-miR-421,
hsa-miR-4259, hsa-miR-4758-3p, hsa-miR-3150a-5p, hsa-miR-340-5p, hsa-miR-5195-3p, hsa-miR-4467, hsa-miR-8069, hsa-miR-186-3p, hsa-miR-1193, hsa-miR-32-5p, hsa-miR-548g-3p, hsa-miR-6828-5p, hsa-miR-3153, hsa-miR-520e-3p, hsa-miR-518f-5p, hsa-miR-548w, hsa-miR-8054, hsa-miR-450a-1-3p, hsa-miR-330-3p, hsa-miR-6851-5p, hsa-miR-548y, hsa-miR-106b-5p, hsa-miR-548a-5p, hsa-miR-548h-5p, hsa-miR-378a-5p,
hsa-miR-6880-5p, hsa-miR-1265, hsa-miR-4655-5p, hsa-miR-559, hsa-miR-5186, hsa-miR-450b-5p, hsa-miR-3680-3p, hsa-miR-6770-3p, hsa-miR-30c-2-3p, hsa-miR-624-3p, hsa-miR-1180-3p, hsa-miR-642b-3p, hsa-miR-646, hsa-miR-4279, hsa-let-7a-5p, hsa-miR-4795-5p, hsa-miR-542-3p, hsa-miR-3140-5p, hsa-miR-548e-3p, hsa-miR-8087, hsa-miR-6785-5p, hsa-miR-1203, hsa-miR-92b-3p, hsa-miR-6815-5p, hsa-miR-4501,
hsa-miR-3689a-3p, hsa-miR-5090, hsa-let-7g-3p, hsa-miR-133b, hsa-miR-6516-5p, hsa-miR-4725-5p, hsa-miR-512-3p, hsa-miR-7161-5p, hsa-miR-744-5p, hsa-miR-135b-5p, hsa-miR-495-5p, hsa-miR-3606-3p, hsa-miR-5193, hsa-miR-1273h-5p, hsa-miR-4524b-5p, hsa-miR-4722-3p, hsa-miR-3159, hsa-miR-604, hsa-miR-7113-3p, hsa-miR-548au-5p, hsa-miR-553, hsa-miR-7152-5p, hsa-miR-507, hsa-miR-6126, hsa-miR-1301-3p,
hsa-miR-3171, hsa-miR-190a-3p, hsa-miR-708-5p, hsa-miR-612, hsa-miR-21-5p, hsa-miR-518d-5p, hsa-miR-6727-3p, hsa-miR-3960, hsa-miR-1185-2-3p, hsa-miR-4677-3p, hsa-miR-17-5p, hsa-miR-5010-3p, hsa-miR-877-3p, hsa-miR-6715a-3p, hsa-miR-3941, hsa-miR-302e, hsa-miR-6797-5p, hsa-miR-320a-3p, hsa-miR-514b-5p, hsa-miR-3613-3p, hsa-miR-16-5p, hsa-miR-4762-5p, hsa-miR-4772-3p, hsa-miR-3136-5p, hsa-miR-197-3p,
hsa-miR-513c-5p, hsa-miR-4293, hsa-miR-6779-5p, hsa-miR-1247-3p, hsa-miR-125b-5p, hsa-miR-4433b-5p, hsa-miR-382-3p, hsa-miR-3122, hsa-miR-5692a, hsa-let-7a-2-3p, hsa-miR-7114-5p, hsa-miR-4465, hsa-miR-548b-5p, hsa-miR-6893-5p, hsa-miR-548l, hsa-miR-520g-5p, hsa-miR-3689b-3p, hsa-miR-34b-5p, hsa-miR-4800-5p, hsa-miR-548ay-5p, hsa-miR-5683, hsa-miR-557, hsa-miR-6852-5p, hsa-miR-4720-3p, hsa-miR-92a-3p,
hsa-miR-4667-3p, hsa-miR-7106-5p, hsa-miR-3150b-5p, hsa-miR-520c-3p, hsa-miR-4469, hsa-miR-4485-5p, hsa-miR-661, hsa-miR-1250-3p, hsa-miR-6504-3p, hsa-miR-6720-3p, hsa-miR-15b-5p, hsa-miR-130b-3p, hsa-miR-8072, hsa-miR-2392, hsa-miR-3614-3p, hsa-miR-302c-5p, hsa-miR-372-3p, hsa-miR-4666a-5p, hsa-miR-6787-5p, hsa-miR-6507-5p, hsa-miR-4435, hsa-let-7c-3p, hsa-miR-124-3p, hsa-miR-181d-5p, hsa-miR-4767,
hsa-miR-149-3p, hsa-miR-4433a-3p, hsa-miR-4701-5p, hsa-miR-520d-5p, hsa-miR-548ab, hsa-miR-548as-5p, hsa-miR-26a-5p, hsa-miR-4652-3p, hsa-miR-548d-5p, hsa-miR-518e-5p, hsa-miR-4313, hsa-miR-2116-3p, hsa-miR-101-5p, hsa-miR-4712-5p, hsa-miR-2113, hsa-miR-6515-5p, hsa-miR-500a-3p, hsa-miR-584-3p, hsa-miR-2682-5p, hsa-miR-1914-5p, hsa-miR-3664-5p, hsa-miR-633, hsa-miR-374a-5p, hsa-miR-4695-3p, hsa-miR-25-3p,
hsa-miR-15a-5p, hsa-miR-1303, hsa-miR-548av-5p, hsa-miR-106a-5p, hsa-miR-6826-3p, hsa-miR-1185-1-3p, hsa-miR-4638-5p, hsa-miR-4743-3p, hsa-miR-219b-3p, hsa-miR-6793-3p, hsa-miR-142-3p, hsa-miR-3658, hsa-miR-6775-5p, hsa-miR-135a-5p, hsa-miR-7-1-3p, hsa-miR-181c-5p, hsa-miR-4329, hsa-miR-145-5p, hsa-miR-1304-3p, hsa-miR-320c, hsa-miR-3612, hsa-miR-1470
